Metabolism of amino acids and derivatives
Homo sapiens, Harmonizome dataset Reactome Pathways 2024

Link: https://reactome.org/PathwayBrowser/#/R-HSA-71291
Set type: pathway
Association: protein-pathway associations from curated pathways
Measurement: association by literature curation

Genes (352):
AHCY, BCAT1, FAU, RPS8, PSMA1, RPL37, SMOX, RPL6, OTC, SLC25A13, DAO, HAO1, RPL30, CTH, UROC1, DBH, ACAD8, RPL21, SDS, SEPHS2, GLUL, PSMC4, ALDH4A1, TSTD1, RPL15,
TXNRD1, AANAT, RPL3, PAOX, RPS27A, CBS, OAZ3, PSMA3, RPLP0, RPS19, RPLP2, RPS21, RPS18, MPST, GPT, RPL34, PSMA6, PSMD11, MAT1A, PYCR3, RPS7, SLC25A12, IDO1, MCCC1, GLS2,
PSMB2, MCCC2, AGXT2, PSMD13, RPL23A, NAGS, DIO1, GAMT, ASPG, SQOR, DDO, RPS4X, ODC1, DIO2, BCKDHA, BCKDHB, FAH, RPL38, CHDH, RPL10A, RPS9, OCA2, SLC25A15, PRODH, PSMB7,
AADAT, EEF1E1, ALDH9A1, GSTZ1, RPL3L, PSTK, RPL32, IL4I1, HPD, RPL18A, RIDA, RPL24, RPSA, ASMT, HNMT, PIPOX, ADRM1, PSMA5, RPS14, RPLP1, TXN2, PSMD1, SLC3A2, DLST, IVD,
GRHPR, PSMA4, RPS3A, SAT1, RPS11, DUOX1, GLDC, RPL8, RPS15, TYR, RPL13A, PSMC3, SARDH, EEFSEC, OAZ2, ALDH18A1, TST, DMGDH, PSMB6, RPS4Y2, RPL26L1, PXMP2, CPS1, RIMKLB, HIBADH,
NNMT, FTCD, RPL9, RPL17, PSMA2, SLC6A7, BCKDK, SHMT1, CSAD, RPS4Y1, RPS27, SLC44A1, RPL4, HAAO, HSD17B10, SLC6A8, RPS15A, QARS1, RPL10L, RPL11, SLC6A11, PHGDH, RPL29, SLC6A12, HAL,
PSMC2, IDO2, RPL31, TSHB, PRODH2, DDC, GCAT, RPL39L, ASS1, PSMD6, NQO1, RPS29, TH, GLUD1, RPS17, RPL35A, ALDH6A1, SERINC1, FOLH1, RPL28, PCBD1, INMT, APIP, RPL10, SLC25A21,
MTRR, DIO3, PSMB3, RIMKLA, ETHE1, TPH2, HOGA1, RPL36, KMO, RPS10, RPL37A, NMRAL1, BBOX1, AIMP2, AMD1, GSR, NAALAD2, SEM1, PAPSS1, SLC36A4, AMDHD1, GCDH, FMO1, UBA52, RPL39,
PAPSS2, RARS1, DARS1, RPL36A, ADI1, TPO, AGMAT, RPL19, PSMD14, GOT1, RPL7, RPS20, CARNMT1, ACAT1, ASPA, KYAT3, SRR, PSMB1, PPM1K, PSMA7, CGA, SECISBP2, PSAT1, KARS1, RPL22L1,
CKM, RPS16, SUOX, ARG2, RPS2, ASL, SLC7A5, PYCR2, SERINC2, IYD, PSMD3, GPT2, RPS6, PSMD7, RPS13, OAZ1, RPL7A, DUOX2, CDO1, RPS3, KYNU, ASRGL1, BCAT2, HYKK, RPS26,
QDPR, AFMID, SLC25A10, TDO2, SCLY, PSMD12, TPH1, HGD, PSPH, RPL35, PSMB4, CKB, TYRP1, ASNS, DCT, PSMC6, SEPSECS, ALDH7A1, PNMT, CKMT1A, SLC25A2, SMS, RPL41, RPL22, ACMSD,
ADO, PYCR1, HIBCH, GOT2, SARS1, RPL13, GCSH, SLC25A44, SERINC4, MTAP, OAT, MTR, CRYM, AZIN1, PSMB5, EPRS1, AIMP1, PAH, HDC, RPS5, OGDH, DHTKD1, AUH, KGD4, AASS,
RPL23, GATM, BHMT2, RPS25, AMT, MARS1, MRI1, RPL26, PSMC1, KYAT1, SLC45A2, GADL1, LARS1, RPS27L, ACADSB, SLC5A5, CARNS1, BHMT, SERINC5, RPS28, SDSL, RPL14, CKMT2, RPL12, RPL5,
ENOPH1, GLUD2, PHYKPL, DLD, RPS12, GNMT, SRM, PSMC5, RPL27, RPL36AL, DBT, AZIN2, PSMD8, RPS23, IARS1, PSMD2, AGXT, ECHS1, ASPNAT, GLS, RPL27A, TMLHE, RPS24, TAT, ARG1,
SERINC3, RPL18
